Organism: Homo sapiens
Source: miEAA, miRTarBase mature

microRNAs (88):
- hsa-miR-6124
- hsa-miR-5698
- hsa-miR-122-5p
- hsa-miR-939-5p
- hsa-miR-8064
- hsa-miR-140-3p
- hsa-miR-3150a-3p
- hsa-miR-363-5p
- hsa-miR-6742-5p
- hsa-miR-328-3p
- hsa-miR-4726-5p
- hsa-miR-6870-5p
- hsa-miR-6748-5p
- hsa-miR-8485
- hsa-miR-4755-3p
- hsa-miR-6747-5p
- hsa-miR-1343-5p
- hsa-miR-608
- hsa-miR-1197
- hsa-miR-6798-5p
- hsa-miR-7845-5p
- hsa-miR-6825-5p
- hsa-miR-26a-5p
- hsa-miR-625-5p
- hsa-miR-507
- hsa-miR-6878-5p
- hsa-miR-4664-5p
- hsa-miR-6812-5p
- hsa-miR-1233-5p
- hsa-miR-760
- hsa-miR-1296-3p
- hsa-miR-3179
- hsa-miR-4665-5p
- hsa-miR-4481
- hsa-miR-519a-3p
- hsa-miR-450b-5p
- hsa-miR-6766-5p
- hsa-miR-6508-3p
- hsa-miR-1275
- hsa-miR-557
- hsa-miR-6756-5p
- hsa-miR-4525
- hsa-miR-7111-5p
- hsa-miR-6819-5p
- hsa-miR-6871-5p
- hsa-miR-4483
- hsa-miR-18a-3p
- hsa-miR-4795-5p
- hsa-miR-1293
- hsa-miR-519b-3p
- hsa-miR-3680-3p
- hsa-miR-4475
- hsa-miR-216b-3p
- hsa-miR-329-3p
- hsa-miR-6716-5p
- hsa-miR-4672
- hsa-miR-4723-5p
- hsa-miR-6737-5p
- hsa-miR-3202
- hsa-miR-484
- hsa-miR-4640-5p
- hsa-miR-342-3p
- hsa-miR-6783-5p
- hsa-miR-6809-5p
- hsa-miR-5010-5p
- hsa-miR-6885-5p
- hsa-miR-298
- hsa-miR-603
- hsa-miR-1-3p
- hsa-miR-342-5p
- hsa-miR-362-3p
- hsa-miR-3175
- hsa-miR-6763-5p
- hsa-miR-3941
- hsa-miR-4476
- hsa-miR-10a-5p
- hsa-miR-6876-5p
- hsa-miR-3117-3p
- hsa-miR-6745
- hsa-miR-466
- hsa-miR-4745-5p
- hsa-miR-491-5p
- hsa-miR-4651
- hsa-miR-519c-3p
- hsa-miR-589-3p
- hsa-miR-3657
- hsa-miR-6511a-5p
- hsa-miR-328-5p

microRNA set: UBTF
